# HP_SLEEP_DISTURBANCE

Organism: Homo sapiens
Source: MSigDB 2026.2.Hs, Human Phenotype Ontology

Sleep disturbance. An abnormal pattern in the quality, quantity, or characteristics of sleep. [PMID:32809555]

Members (653):
ABAT, ABCB11, ABCB4, ABCC9, ACAT1, ACBD6, ACTA1, ADAMTSL2, ADGRL1, ADGRV1, ADH1C, ADNP, ADRA2A, ADRB1, AFF3, AFF4, AGA, AGO1, AHDC1, AIFM1, AIP, AKT1, ALDH4A1, ALG13, ALMS1,
ALPK3, AMOTL1, ANG, ANK3, ANXA11, AP3B2, APOE, ARCN1, ARL3, ARNT2, ARSB, ARX, ASCC3, ASCL1, ASH1L, ASNS, ASPA, ASXL1, ASXL3, ATAD1, ATAD3A, ATG7, ATN1, ATP10A, ATP1A2,
ATP7B, ATP8B1, ATP9A, ATRX, ATXN10, ATXN2, ATXN3, ATXN7, ATXN7L3, ATXN8OS, BAIAP2, BAP1, BAZ1B, BCL11A, BHLHE41, BICD2, BICRA, BMP2, BRAF, BRD4, BSCL2, BUD23, C2CD3, CA2, CABP4,
CACHD1, CACNA1B, CACNA1C, CACNA1E, CACNA1I, CACNA2D1, CALR, CAMK2A, CAMK2B, CAPRIN1, CARS1, CASK, CCDC47, CCNF, CD4, CDC42BPB, CDK13, CDKL5, CDON, CEP57, CERT1, CFAP410, CHAMP1, CHCHD10, CHCHD2,
CHD8, CHKA, CHMP2B, CHRNA2, CHRNA4, CHRNB2, CIC, CISD2, CLCNKB, CLIP2, CNBP, CNKSR2, COA8, COL13A1, COLQ, COQ2, CORIN, CPLX1, CPOX, CREBBP, CRELD1, CRH, CRIPTO, CRY1, CSNK1D,
CSNK2A1, CTBP1, CTCF, CTNNB1, CTSH, CTSK, DAO, DBH, DCTN1, DDB1, DDC, DEAF1, DEPDC5, DHCR7, DHRS3, DHRSX, DHX30, DISP1, DKK1, DLL1, DMD, DMPK, DMXL2, DNA2, DNAJC13,
DNAJC30, DNAJC6, DNM1L, DNMT1, DOK7, DOT1L, DPH1, DPH2, DPH5, DPYS, DUOX2, DVL1, DYRK1A, EBF3, EDN1, EEF1A2, EHMT1, EIF3F, EIF4G1, EIF4H, ELN, EMC10, EML1, EP300, EPG5,
EPM2A, ERBB4, ERCC4, ERCC6, ERCC8, EXOC2, EXT2, FAM177A1, FARS2, FBN1, FBP1, FBXL3, FBXO11, FBXO28, FBXO7, FDXR, FEM1B, FGF8, FGFR1, FGFR2, FGFR3, FIG4, FKBP6, FKRP, FKTN,
FLCN, FLNA, FLT1, FLVCR1, FMR1, FOXE1, FOXG1, FOXH1, FRA10AC1, FRYL, FTL, FUS, FXN, FXR1, GABBR1, GABBR2, GABRB3, GABRG2, GALNT2, GAS1, GATAD2B, GBA1, GCH1, GFAP, GIGYF2,
GJB1, GLDN, GLE1, GLI2, GLRA1, GLRB, GLT8D1, GNAI3, GNAO1, GNAQ, GNB2, GNE, GNPTAB, GNS, GPHN, GPR101, GRB10, GRHL3, GRIA1, GRIA3, GRIN1, GRIN2A, GRM7, GSN, GTF2I,
GTF2IRD1, GTF2IRD2, GUK1, GUSB, H4C5, HACD1, HCRT, HDAC4, HDAC8, HDC, HEPHL1, HERC2, HESX1, HEXB, HGSNAT, HIBCH, HLA-DQB1, HLA-DRB1, HMBS, HMGCL, HNRNPA1, HNRNPC, HNRNPK, HRAS, HSPB8,
HTRA2, HTT, HUWE1, IDS, IDUA, IFNG, IL12A, IL12RB1, IMPDH2, INPP4A, IRF4, IRF5, ITGA7, ITPR1, JAK2, JKAMP, KAT5, KAT6A, KCNA1, KCNK3, KCNT1, KDM6B, KICS2, KIF11, KIF15,
KIF21A, KMT2A, KMT5B, LAMB2, LARGE1, LARP7, LETM1, LGI1, LIAS, LIMK1, LRP12, LRPPRC, LRRC32, LRRC7, LRRK2, LSM7, LTBP3, MAGEL2, MAP3K20, MAPT, MARK2, MATR3, MAU2, MBD5, MCCC1,
MCM3AP, MDGA2, MECP2, MED12L, MED16, MED23, MED27, MEFV, MEN1, METTL27, MFN2, MFSD8, MKRN3, MLXIPL, MMEL1, MOG, MPL, MRPS34, MSL2, MT-TT, MTFMT, MTRR, MUSK, MYL2, MYO7A,
MYOD1, MYT1L, NAA10, NAA80, NACC1, NADK2, NAGLU, NAGS, NAV3, NCAPG2, NCF1, NDN, NDP, NDST1, NDUFAF2, NDUFS2, NEFH, NEFL, NEK1, NELFA, NEUROD2, NEUROG1, NEXMIF, NF1, NF2,
NFIX, NGLY1, NHLRC1, NIPBL, NKX2-1, NKX2-5, NODAL, NOL3, NONO, NOTCH3, NPAP1, NPSR1, NR1H4, NR4A2, NSD2, NSDHL, NSUN6, NTNG1, NTNG2, NUP54, NUP88, OCA2, OPLAH, OPTN, OTX2,
P2RY11, P4HTM, PABPN1, PARK7, PAX8, PCGF2, PDE2A, PDGFB, PDZD7, PER2, PER3, PFN1, PGAP3, PHEX, PHIP, PHKA2, PHKG2, PHOX2B, PI4K2A, PIDD1, PIGG, PIGP, PIGQ, PIGT, PIK3CA,
PINK1, PLCB4, PLCH1, PNKP, PODXL, POGZ, POLR2A, POMT1, POMT2, POU2AF1, POU3F3, PPP2R5C, PPT1, PRKAR1A, PRKAR1B, PRKN, PRMT7, PRNP, PROKR2, PRPH, PRPS1, PRR12, PSEN2, PTBP1, PTCH1,
PTH1R, PTPA, PTRHD1, PTS, PUF60, PUS7, PWAR1, PWRN1, PYGL, RAB11B, RAB32, RAB3A, RAC1, RAD21, RAI1, RAPSN, RECQL4, RERE, RET, RFC1, RFC2, RFC4, RFX7, RHOBTB2, RIC1,
RNH1, RNU2-2, RNU4-2, RNU5B-1, RNU7-1, RPS6KA3, RTTN, RUNX2, SARDH, SATB1, SATB2, SCN1B, SCN2A, SELENON, SEPSECS, SEPTIN9, SETBP1, SETD1A, SGSH, SH2B3, SH3BP2, SHANK3, SHH, SIK1, SIM1,
SIN3A, SIX3, SKI, SLC12A3, SLC16A2, SLC18A2, SLC18A3, SLC22A5, SLC25A13, SLC25A22, SLC26A4, SLC2A1, SLC2A3, SLC32A1, SLC35C1, SLC6A5, SLC9A6, SLITRK1, SMARCB1, SMARCC2, SMARCE1, SMC1A, SMC3, SMO, SMPD1,
SNCA, SNCAIP, SNORD115-1, SNORD116-1, SNRPN, SOD1, SOX17, SOX2, SOX3, SOX9, SPART, SPIB, SPOP, SPOUT1, SPR, SPTAN1, SPTBN1, SPTSSA, SQSTM1, SRPX2, STAG2, STIL, STOX1, STUB1, STX1A,
SUCLG1, SUFU, SUPT16H, SYNGAP1, SYNJ1, SYT1, TAF1, TAF15, TANC2, TARDBP, TBC1D20, TBC1D24, TBK1, TBL2, TBP, TCF20, TCF4, TDP2, TELO2, TERT, TET2, TFAP2B, TFE3, TGFBR1, TGIF1,
TICAM1, TIMELESS, TLR3, TM2D3, TMEM270, TNFSF15, TNFSF4, TNNT1, TNPO3, TNRC6B, TP53, TPM2, TPM3, TRA2B, TRAF3, TRAF7, TRANK1, TRAPPC9, TREM2, TRIM8, TRIO, TRPV4, TSC1, TSC2, TSEN15,
TSEN2, TSEN34, TSEN54, TSHR, TSPYL1, TTC5, TTI2, TUBA1A, TUBB3, TWIST1, TWNK, UBAP2L, UBB, UBE3A, UBE3C, UBQLN2, UCHL1, UGGT1, UNC13A, UNC93B1, UQCC3, USH2A, USP7, VAPB, VCP,
VPS13A, VPS13C, VPS35, VPS37D, VPS4A, VPS51, VRK1, WAC, WBP4, WDR4, WDR45, WDR73, WDR83OS, WFS1, WHRN, WSB2, YWHAZ, YY1, ZBTB18, ZBTB20, ZBTB7A, ZEB2, ZFX, ZIC2, ZMYM2,
ZMYM3, ZNF365, ZNF462

Exact source: HP:0002360
